Organism: Homo sapiens
Source: Harmonizome dataset CCLE Cell Line Gene CNV Profiles
Set type: cell line
Association: gene-cell line associations by copy number variation of gene across cell lines
Measurement: copy number variation by microarray

High copy number (324):
MIR193B MRTFB MIR365A ERCC4 ADAM22 GPR139 ABCA13 SLC41A2 ALDH1L2 DNAH14 VWC2 CDC14C LOC652276 FLJ42627 WASHC4 MIR3922 C12orf75 ZPBP SPMIP7 APPL2 CRIP2 TEDC1 CRIP1 KCTD5 ERVK13-1
TMEM121 PTK2 BTBD6 PACS2 MTA1 BRF1 TXNRD1 FIGNL1 IKZF1 DDC-AS1 DDC LINC01089 SETD1B HPD TEX22 RHOF TMEM120B TLCD2 MIR22 MIR22HG FHIT PDPK1 PRPF8 SCARF1 RILP
MIR3183 TIMM22 MYO1C GRB10 DOC2B PSMD9 NOPCHAP1 MAST4 SERPINF1 BCL7A CFAP251 SERPINF2 WDR81 SMYD4 DNM1L RASA4CP SPDYE1 MLXIP SLC43A2 BHLHA9 CRK LOC653486 YWHAE SUZ12P1 PITPNA-AS1
INPP5K PITPNA PARN VPS41 CFAP144P1 DIABLO B3GNT4 VPS33A IL31 LRRC43 RPA1 BFAR PLA2G10 TRARG1 ABR AMPH LOC100506388 COBL LINC00957 MIR4649 POLD2 GCK POLM DBNL YKT6
MYL7 AEBP1 PGAM2 LOC642423 MPLKIP POU6F2-AS1 DBIL5P GEMIN4 MRM3 TLCD3A YAE1 LOC646999 RALA CDK13 LINC00265 LOC100506895 STK17A MIR3943 C7orf25 MRPL32 PSMA2 LIAT1 CHST11 PURB OGDH
MIR4657 SNORA9 SNHG15 MYO1G SNORA5B SNORA5C SNORA5A RFLNB TMED4 DDX56 NPC1L1 COA1 CAMK2B RPH3AL SFMBT1 NXN BLVRA URGCP-MRPS24 MRPS24 URGCP UBE2D4 POLR2J4 NACAD FASTKD4 PPIA
GLI3 H2AZ2 RAMP3 ZMIZ2 LINC00239 CLIP1-AS1 ABCC6P2 INHBA-AS1 INHBA CLIP1 SPATA31A3 FAM74A3 SEPTIN7P2 RNY5 ADCY1 IGFBP1 IGFBP3 ACTR3BP5 FAR2P1 CCM2 LINC00999 ARL6IP1 NUDCD3 RPS15A NTAN1
RUNDC3B SLC25A40 TMEM243 TP53TG1 DMTF1 CROT XYLT1 ABCB4 HECW1 SMG1 DBF4 RRN3 GDE1 TMC5 KNOP1 CCP110 VPS35L NOMO1 ACOT6 ABCB1 GPRC5B ACOT4 MIR2117 LIN52 PELI1
MIR3180-4 TMC7 COQ7 CLEC19A DNAL1 ITPRIPL2 SYT17 ARL4D IQCK BRCA1 ZNHIT2 MRPL49 TM7SF2 FAU CDCA5 VPS51 ZFPL1 CATSPERH ETV4 SEPTIN7P9 SYVN1 DHX8 ZNF33A MTRNR2L7 LHX2
NR5A1 ADGRD2 LOC100129034 PSMB7 ZNF33BP1 ZNF248 ACOT2 HSD17B7P2 ZNF25 ZNF37A CAPN1 SPDYC MIR484 ABCC1 NEK6 NDE1 NR6A1 LOC100129055 SUGCT MARF1 SLC22A20P NOMO2 VPS53 ZNF658 RELA
MIR4489 MPV17L MECOM CEP20 GJD4 MIR4690 SIPA1 LINC00838 NRP1 DENND1A ITGB1 PCNX3 SLC25A45 TIGD3 DPF2 FZD8 MIR4683 KIF5B CDC42EP2 LINC00910 BMERB1 ABCC6P1 POLA2 ABCC6 ARHGAP12
MYL4 FRMD8 MRPL45P2 DLG1 KAT5 RNASEH2C OVOL1 SNX32 MYH11 NEAT1 CREM MAP3K11 POU6F2 ZNRD2 FAM89B ZNRD2-DT AP5B1 EFCAB13 MIR612 CDC27 ITGB3 EPC1 KCNK7 CUL2 EHBP1L1
PDXDC1 TBKBP1 GLOD4 TBX21 PKD1P1 NPEPPS KPNB1 NME2 NME1-NME2 NME1 SUSD2 LTBP3 GGT5 PARD3 POM121L9P ANKRD30A LINC02089 SCYL1 CABIN1 SP6 SCRN2 LRRC46 OSBPL7 MRPL10

Low copy number (1163):
MIR938, MIR1296, SVIL, GLRA1, MFAP3L, MTUS2-AS1, ITK, MIR604, RBM47, DTHD1, MYH8, B4GALT1, LOC439994, SPOCK3, FAM13C, JMJD1C, SERPINI1, RAPGEF6, CDC42SE2, ZAN, CHD9, MIR548I1, INPP4A, SNORD104, SNORA50C,
APOH, CACNG5, CACNG1, CIB2, GAB1, FNIP1, TBL1XR1, NOL11, SNORA38B, C17orf58, KPNA2, KCNH6, ACE, MILR1, DCAF7, TACO1, FTSJ3, PSMC5, TCAM1P, MIR5047, DDX5, MIR3064, POLG2, LRRC37A3, PLEKHM1P1,
ARHGAP27P1, GH1, SMARCD2, PRR29, ICAM2, LOC729683, MAP3K3, LIMD2, STRADA, GNA13, AMZ2P1, PECAM1, MIR634, PSMD12, CACNG4, MIR3186, MIR4740, PEX11B, RBM8A, GNRHR2, HJV, ITGA10, TXNIP, POLR3GL, ANKRD34A,
LIX1L, TMEM105, LINC00482, FAAP100, EIF4A3, CBX4, CCDC40, GGA3, MRPS7, LOC100287042, MIF4GD, SLC25A19, CHMP6, FAM86JP, NUDT17, PIAS3, POLR3C, MUC13, BPTF, PRKAR1A, MIR635, WIPI1, CYB561, CEP95, CSHL1,
RGS9, CCDC47, SCN4A, CD79B, HELZ, CD160, GPHRA, BAHCC1, NUP85, SUMO2, NT5C, ARMC7, FSCN2, ACTG1, SGSH, MIR4739, ENPP7, GAA, CARD14, CBX8, CHST13, NUTM2A-AS1, KLF15, C3orf22, TSPAN10,
PDE6G, OXLD1, CCDC137, BAIAP2-DT, NPLOC4, FDXR, CDR2L, HID1, GRIN2C, OTOP2, USH1G, NAT9, MIR3615, NHERF1, CD300LF, DHX40, MIR636, JMJD6, METTL23, SRSF2, ST6GALNAC1, ST6GALNAC2, TSEN54, CASKIN2, TMEM94,
MIR3678, LLGL2, ALG1L1P, ENDOV, MIR4730, MRC2, MARCHF10, ANKRD35, RNF115, MIR5092, HEG1, SNX4, OSBPL11, LOC440461, TXNRD3, AMZ2, MIR4524B, MIR4524A, ABCA9, ABCA10, ABCA8, EFNA5, TBX2, NACA2, TBX4,
LINC02875, CHCT1, APPBP2, AXIN2, ERN1, PDZK1, ROPN1B, KCTD2, SLC16A5, JPT1, DPYSL4, NDUFAF8, TEPSIN, KCNJ2-AS1, SOX9, ZNF148, UROC1, FRMD4A, SLC26A11, CBX2, ZXDC, CFAP100, ALDH1L1-AS1, LOC100294362, ARL16,
LINC00598, CHLSN, MIR4737, HEATR6, ABCA6, FBF1, ATP5PD, MRPL58, OTOP3, FADS6, SLC38A12, RAB37, RHBDF2, SPHK1, AANAT, SMURF2, PRPSAP1, UBALD2, SNORD1A, SNORD1B, SNORD1C, SNHG16, HSD3BP4, COG1, SSTR2,
VCF1, NPTX1, ENGASE, MIR5002, CCDC14, ROPN1, UMPS, METTL2A, TLK2, TBC1D3P2, EFCAB3, ABCA5, SCARNA20, DDX42, TANC2, PCSK5, MIR4729, GDPD1, SMG8, ZC4H2, MIR338, MIR1250, MIR657, MIR3065, LINC00511,
CEP131, KCNJ16, KCNJ2, LINC00674, CPSF4L, CD300LB, FOXJ1, ALDH1L1-AS2, SLC41A3, PPP1R27, GCGR, P4HB, MCRIP1, SLC25A10, MRPL12, RNFT1, HGS, CA4, WFDC21P, RPS6KB1, USP32, LOC653653, TRIM47, TRIM65, MRPL38,
EVPL, ZACN, CDK3, GALR2, ERLN, SMIM5, RECQL5, UBE2O, PRCD, CYGB, MXRA7, GPRC5C, CD300A, ATP7A, GPR142, BTBD17, GRB2, SCARNA16, SNHG20, SYNGR2, TK1, AFMID, IL40, SOCS3, BIRC5,
TMEM235, MTNAP1, CD300LD-AS1, CD300LD, ITGB5, SLC12A8, SLC16A6, MYLK-AS1, MAP2K6, SLC7A1, PPM1D, RNF157-AS1, DNAI2, INTS2, HSPBAP1, MIR301A, PRR11, SLC49A4, LOC100129550, PVALEF, MIR454, SKA2, MED13, RNF157, TMEM100,
PCTP, ALDH1L1, ALYREF, ARHGDIA, ANAPC11, TBC1D3P1-DHX40P1, TUBD1, ACOX1, TEN1, UNC13D, TEN1-CDK3, H3-3B, EXOC7, SAP30BP, PAPSS2, KIF19, FLJ45079, TMC6, TMC8, TNRC6C, LGALS3BP, CANT1, TIMP2, CEP295NL, C1QTNF1-AS1,
C1QTNF1, MTMR4, SEPTIN4, PPM1E, MAFG, SIRT7, PYCR1, MAFG-AS1, PCYT2, NPB, MYADML2, MGC16275, RPL38, YPEL2, PARP14, DTX3L, PARP15, LOC400620, USP36, CSH2, SLC38A10, MTVR2, MIR3614, COIL, SCPEP1,
CDC42EP4, SRP68, WBP2, MIR4738, UNK, QRICH2, MFSD11, RNF213, LOC392196, ZNF705D, RAD51C, NOTUM, ARSG, KPNA1, WDR5B, FAM162A, PDIA5, STK32C, GH2, HBEGF, DGKE, TRIM25, NOG, RNF126P1, AKAP1,
C17orf67, JAKMIP3, IK, DND1, MIR3655, WDR55, NDUFA2, CD14, TMCO6, EIF4EBP3, APBB3, SLC35A4, SRA1, GALK1, MYO15B, TAF7, PCDHB2, PCDHB4, SLC25A2, PCDHGB8P, PCDHB1, PCDHB5, LOC100507351, PCDHB6, PCDHB18P,
PCDHB19P, PCDHB14, PCDHB15, MTUS2, MYLK, ADRB2, FCHSD1, HDAC3, LOC100505658, RELL2, ARAP3, PGS1, PCDHB17P, CD300E, SLC4A9, ASPSCR1, STRA13, BRIP1, TTYH2, VTRNA1-3, VTRNA1-1, CDC23, KIF20A, REEP2, WNT8A,
FAM53C, ETF1, SNORD63, HSPA9, SH3TC2, PARP9, HARS1, HARS2, ZMAT2, NPSR1-AS1, AFAP1L1, MIR143, MIR145, IL17B, CD74, TCOF1, RPS14, ARSI, CAMK2A, IGIP, PURA, CUEDC1, MYOZ3, RBM22, ITGB4,
SNORA74A, SNHG4, PCDHB3, PCDHAC1, PCDHA12, PCDHA13, PCDHAC2, PCDHB16, PCDHB7, PCDHB8, TEX14, TRIM37, ADCY5, C5orf46, DCXR, GPS1, DUS1L, RAC3, LRRC45, SPINK7, SPINK6, SPINK14, TEX2, FBXO38, HTR4,
ANKHD1-EIF4EBP3, ANKHD1, VTRNA1-2, EGR1, GFRA3, CDC25C, KDM3B, STAG2, HMGXB3, TIGD6, SLC26A2, PDE6A, CSNK1A1, GRPEL2, ECSCR, PCYOX1L, ARHGEF37, MIR142, MIR4736, CDX1, SCGB3A2, MIR4316, CYSTM1, PFDN1, OR4D1,
MSX2P1, DYNLL2, VEZF1, SRSF1, SYNPO, DCTN4, SMIM3, SUPT4H1, TSPOAP1-AS1, KDM6A, HSF5, PCDHB13, PCDHB12, PCDHB11, USP17L7, SPRY4, GNPDA1, RNF14, PCDH1, DIAPH1, LOC729080, SPPL3, USP17L2, FASN, TEX19,
UTS2R, CD7, BRD8, NME5, FAM66D, RFNG, NDFIP1, MEF2A, MRPS23, CEP112, FAM13B, MYOT, PKD2L2, NPY6RP, CSH1, STING1, MZB1, SLC23A1, PROB1, SPATA24, MIR21, OR4D2, SLC6A7, DEFB130A, LOC100133267,
ANKFN1, HNRNPA0, NDST1, NSDHL, DMBT1, MIR5197, PCDHB9, PCDHB10, SPINK9, MFAP3, SAP30L, POU4F3, PCDH12, SECTM1, SLC16A3, CSNK1D, CYTH1, FAM20A, HAND1, LINC00469, SPINK1, MIR3141, RNF43, CARMN, DNAJC18,
LPO, EPX, MKS1, ANKRD11, PPIH, MATR3, RIMKLA, SEC14L1, FAM114A2, TCERG1, GPR151, LARS1, DELE1, RBM27, ZMYND12, PPCS, PPP2R2B-IT1, STK32A, CXXC5, JAKMIP2, NRG2, OGFOD3, DACH2, CSF1R, PPARGC1B,
KLHL3, MIR874, MPO, TSPOAP1, CNOT8, PDGFRB, YIPF5, KCTD16, HACD2, ARHGAP26-AS1, PAIP2, BAIAP2, ERCC2, HMHB1, FAXDC2, PCDHGC3, PCDHGC4, PCDHGC5, IRGM, SPINK5, LOC100506178, GRXCR2, JAKMIP2-AS1, ELK2AP, YBX1,
LOC100129924, C1orf50, P3H1, CLDN19, SVBP, ERMAP, GEMIN5, KIF4B, ZNF300, GPX3, ZNF300P1, FOXK2, RNF145, LOC285629, CYBC1, UBLCP1, HEXD, SEC22A, CCDC30, DMAP1, LRRTM2, SDK2, MRPL22, TMCO2, RLF,
CAP1, SEMA5B, CLTC, FN3K, FN3KRP, LSM11, THG1L, C5orf52, RAB40B, ZNF691, RPTOR, TMEM53, KIF2C, SLC36A2, PRELID2, CLINT1, SPINK13, NR3C1, UROD, CCDC69, GM2A, PTRH2, PLAC8L1, HYI, CDC20,
MED8, MPL, ELOVL1, GUCA2B, PITPNC1, TNIP1, ZBED8, SLU7, MIR3142, PTTG1, C1QTNF2, MIR146A, ADRA1B, FABP6, NARF, LOC285626, TIE1, CFAP57, TMEM125, MIR5584, EBNA1BP2, CFAP144, C1orf210, ATOX1, CCDC24,
SLC6A9, UBE2D2, DPYSL3, PPT1, ZMPSTE24, COL9A2, SNORD46, SNORD55, SNORD38B, SNORD38A, RPS8, ZNF750, SOX30, ABLIM3, SLC36A1, HECTD3, MIR5009, MGAT5B, DLEU2L, RPL23P8, SP4, SZT2, GUCA2A, IL12B, SIL1,
PCDHGA8, PCDHGA2, PCDHGA3, PCDHGA1, PCDHGA6, PCDHGA7, PCDHGA4, PCDHGA5, PCDHGB2, PCDHGB1, PCDHGB7, PCDHGB6, PCDHGB5, PCDHGB4, PCDHGA11, PCDHGA12, PCDHGB3, PCDHGA10, PCDHGA9, CCNJL, TTC1, TMEM196, POLR1F, MIR3146, SPARC,
MFSD2A, SLC2A1-DT, L1TD1, SH3RF2, EIF2B3, DYNLT4, BTBD19, PLK3, BEST4, ARMH1, AKR1A1, MMACHC, PRDX1, LINC01144, CCDC163, HPDL, MUTYH, TOE1, DNAH17, WDR45B, TWIST1, FERD3L, NIPAL4, FNDC9, KLF17,
OCM, GABRA6, DCANP1, TIFAB, NDUFS5, SKINT1L, EDN2, CITED4, C5orf58, ALG6, FOXD3, USP1, NUDCD2, CCNG1, MIR378E, TM2D1, ZFP69B, ZNF684, SP8, SLFNL1, CTPS1, SCMH1, SLFNL1-AS1, B4GALT2, GRIA1,
G3BP1, SAP30L-AS1, PWWP2A, GABRB2, SLC2A1, HEYL, BMP8A, SNORA55, MYCL, TRIT1, MACROH2A1, LINC02900, BNC2, NMUR2, CXCL14, FOXJ3, CCDC57, TBCD, MACF1, RARS1, FBLL1, MIR103A1, MIR103B1, PANK3, MIR4794,
ARTN, KNCN, MKNK1-AS1, ATP6V0B, SMAD5-AS1, LOC389332, VTRNA2-1, SMAD5, HAVCR1, HAVCR2, TIMD4, GARIN3, PPP1R2B, MED7, ANGPTL3, ATG4C, ITGB3BP, PRPS1L1, HMMR, SLC25A48, IL9, CYP2J2, LECT2, KDM4A-AS1, KDM4A,
NASP, CCDC17, SMAP2, MIR4711, TMEM26, KCNQ4, MIR30C1, NFYC-AS1, MIR30E, SPDL1, LOC285627, PABPC4, EGR2, ADO, PITX1, PPIE, PRKAA2, RPS15AP10, RTKN2, TMEM69, GPBP1L1, KLHL27, EPHA10, RSPO1, DNALI1,
GNL2, AIRIM, CDCA8, TACSTD2, RNF216-IT1, PTCH2, MACC1-AS1, MACC1, MIR3912, MIR5581, SNIP1, MEAF6, CYFIP2, RHBDL2, SPATA31J1, LOC340074, DPH2, MTF1, YRDC, C1orf122, MANEAL, ATPAF1, MKNK1, MOB3C, TEX38,
EFCAB14-AS1, EXO5, COXFA4, LINC01366, FOXI1, TGFBI, INTS15, ZNF853, ZDHHC4, EFCAB7, MAT2B, ADAM6, CAMLG, SEC24A, MIR218-2, PGM1, ITGB8, SERBP1, RIMS3, RPE65, DEPDC1, PER3P1, NSUN4, FAAH, UQCRH,
LRRC41, LURAP1, TSPAN1, POMGNT1, LARP1, ATP10B, IL12RB2, NT5C1A, C5orf24, PPIEL, NRBF2, C8B, ACTB, FSCN1, NEUROG1, MIR4461, TXNDC15, CATSPER3, PCBD2, NPM1, FGF18, LOC100507634, TMEM61, MIR4426, MIR4422,
MIR3671, MIR101-1, MIR589, FBXL18, CABCOCO1, DMBX1, C1GALT1, CDKN2C, MIR1262, HOOK1, GABRA1, C1orf87, SLC5A9, DDX46, TMEM106B, FHL3, UTP11, POU3F1, INPP5B, SF3A3, RAC1, KDELR2, FAM220A, GRID2IP, CDK1,
PMS2CL, USP42, RPA3, AIMP2, KCNMB1, ZFP69, TBC1D16, ST3GAL3, DOCK7, ORC1, PRPF38A, CC2D1B, BTF3L4, KTI12, ZFYVE9, FGF1, AGR3, SAR1B, AGR2, JUN, ZSWIM5, AHR, LINC00466, INSL5, MIR3117,
IL23R, NFYC, PLPP3, HTR7, ANKMY2, RUFY1, MYSM1, RAD54L, BMP8B, COA7, FYB2, IPO13, JUN-DT, SEPTIN9, RNF216, HPCAL4, CYP4Z2P, CYP4B1, CYP4A11, TAL1, PDZK1IP1, CYP4Z1, WIPI2, TUT4, GPX7,
SHISAL2A, SOSTDC1, TLX3, FAF1, ANKRD13C-DT, ADAM19, CTH, SLC29A4, BSND, TESK2, FAM151A, ZC3H12A, MEOX2, FOXE3, FOXD2-AS1, FOXD2, CMPK1, GJA9, MYCBP, GJA9-MYCBP, RRAGC, HNRNPH1, TRPC7, GABRG2, MIR761,
LINC01553, VWDE, MIR3659, LINC01343, ZNF12, RBAKDN, GADD45A, DIRAS3, RBAK, RBAK-RBAKDN, RNF216P1, LCP2, TXNDC12, RAB3B, DLGAP3, FBXL21P, MAGOH, CZIB, CPT2, PTPRF, DNAI4, XTBD1, DYNLT5, C1orf141, ECHDC2,
ZYG11A, EIF2AK1, POM121L4P, LOC100131257, MIR585, RNF11, OXCT2, RAPGEF5, LTC4S, MIR1229, MGAT4B, ERI3, C8A, MAML1, CANX, TTC39A, EFCAB14, CYP4A22, LINC00853, TTC4, DMRTA2, SRSF11, MROH7, USP24, RNF220,
AK4, LITATS1, MAST2, TBC1D9B, UBE2U, DAGLB, ARHGAP26, MAPK9, GABRP, ANKRD13C, CYTH3, ARL4A, PODN, GALNT10, MIOS, CTNNA1, RHOBTB1, GNG12, COL8A2, ADPRS, POLA1, EBF1, PMS2, LOC100507564, MIR186,
ZRANB2, MIR3661, SLC35D1, UBE2B, TCF7, MIER1, SKP1, SGIP1, AMZ1, MIR4648, LFNG, BRAT1, GCNT4

Gene set: KMS12BM
cell line derived from haematopoietic_and_lymphoid_tissue (Cancer Cell Line Encyclopedia)
